Gene set: PMC3356707 F1
Species: Homo sapiens
Database: Enrichr library PFOCR Pathways 2023
Study: PMC3356707
Set type: genes read from a pathway figure of a published paper
Resource: https://pfocr.wikipathways.org/

Genes (9):
VANGL1, APC, SOX17, CER1, NLK, LRP5, LRP6, CHD8, CTNNB1
